Organism: Homo sapiens
Source: GenCC gene-disease validity submissions

Genes (4):
- ABCB6 (ATP binding cassette subfamily B member 6 (LAN blood group)): supportive (autosomal dominant, Orphanet) PMID:22226084
- FZD5 (frizzled class receptor 5): supportive (autosomal dominant, Orphanet) PMID:26908622
- PAX6 (paired box 6): supportive (autosomal dominant, Orphanet) PMID:12721955 PMID:16604056
- SALL2 (spalt like transcription factor 2): supportive (autosomal dominant, Orphanet) PMID:24412933

Disease: coloboma of eye lens
Identifier: MONDO:0020355
